Organism: Homo sapiens
Source: Harmonizome dataset GeneSigDB Published Gene Signatures
Set type: PubMedID
Association: gene-PubMedID associations by PubMedID of publication reporting gene signature
Measurement: association by data aggregation

Genes (21):
- SSBP1 (single stranded DNA binding protein 1)
- SLC25A5 (solute carrier family 25 member 5)
- FGF2 (fibroblast growth factor 2)
- ACOT4 (acyl-CoA thioesterase 4)
- PBX2 (PBX homeobox 2)
- TOMM70 (translocase of outer mitochondrial membrane 70)
- INPPL1 (inositol polyphosphate phosphatase like 1)
- PDGFRA (platelet derived growth factor receptor alpha)
- DDOST (dolichyl-diphosphooligosaccharide--protein glycosyltransferase non-catalytic subunit)
- MAP2K2 (mitogen-activated protein kinase kinase 2)
- S100P (S100 calcium binding protein P)
- INSM1 (INSM transcriptional repressor 1)
- MCF2 (MCF.2 cell line derived transforming sequence)
- IRF5 (interferon regulatory factor 5)
- PLSCR1 (phospholipid scramblase 1)
- FAT1 (FAT atypical cadherin 1)
- RAD50 (RAD50 double strand break repair protein)
- MCM2 (minichromosome maintenance complex component 2)
- SMARCD2 (SWI/SNF related BAF chromatin remodeling complex subunit D2)
- RPUSD2 (RNA pseudouridine synthase domain containing 2)
- TXNRD1 (thioredoxin reductase 1)

Gene list: 17404081-Table1
Study: PMID:17404081
Link: http://genesigdb.org/genesigdb/signaturedetail.jsp?signatureId=17404081-Table1
